# periventricular stratum of PO1

Organism: Mus musculus
Source: Enrichr library Allen Brain Atlas
Set type: genes expressed above or below the brain average in a brain structure
Resource: http://www.brain-map.org/

Up-regulated or higher (301):
Sdc4, Snx33, Cartpt, Arhgap4, Efna5, Slc6a11, Kcnk16, Tfcp2, Lfng, Trh, C12ORF60, Gtf3c5, Oprk1, Gtf2h2, Cwh43, Dync2h1, Epyc, Pbx1, Ndn, Slc25a13, Gnb2, Odf1, Stard4, Prlr, Tmem190,
Adamts12, Ints8, Bpifa1, Metap1d, Creb1, Rnf25, Casd1, Sdc2, Trp73, Tspan10, Epm2aip1, Wdr6, Erp29, Myd88, Rps12, Ntrk1, Dner, Rpl10, Cyp24a1, Tmem106c, Zfp57, Gpr101, Acsl5, Acoxl, Arhgap27,
Aldh4a1, Eps8l2, Baiap3, Fxyd6, Gnl3l, Nlrc5, Blcap, Clca2, Fis1, Dcaf7, Slc32a1, Chek1, Pitpnm1, Pgrmc1, Chdh, Maged1, Mest, Gnrh1, Shisa2, Gnai2, Hyou1, Rpn2, Il4i1, Xpo1, Lrrc36,
Get1, Gpc3, Marcksl1, Podxl2, P3h3, Txnip, Zdbf2, Vax1, Gpr17, Rhbg, Trp53bp1, Zcchc12, Ar, Rbm6, Pgc, Psmb11, Fstl5, Spcs2, Igbp1, Magel2, Prmt2, Prps1l1, Pcdh17, Stard3nl, Tmx4,
Ccdc180, Pgd, Usp24, Cntnap2, KIAA1024L, Asb4, Drc11, Vav1, Col23a1, Grik1, Gpx3, Pdgfra, Zfhx3, Exosc6, Mageh1, Hoxa3, Fbxo10, Aamp, Nnat, Adgrg1, Rab4b, Dnajc11, Cdca7, Npr1, Slc5a11,
Lhx9, Otp, Erp44, Tbk1, Slc1a3, Vat1, Trhr, Gsx1, Peg10, Sema4g, Unc5d, Tmem138, Klhdc10, Coq8b, Sar1a, Calcr, Mmachc, Ankrd39, Heatr1, Gad2, Dnaja4, C2ORF49, Tmem9, Itih3, Ngfr,
Pudp, Gpld1, Lins1, Tial1, Pam, Tmem212, Gap43, Ormdl3, Slc33a1, Pdia6, Disp3, Prkcsh, Mthfr, Apoa1, Tmed4, Haus4, Il13ra1, Ssbp4, Dlec1, Tmem176b, Pcsk1, Ccn4, Cln3, Commd8, Derl2,
Rbm4b, Nrp2, Syt10, Acot8, Cd8b1, Ccdc82, Wsb1, Lbx1, Ngb, Rassf8, Nts, Syt4, Atp13a4, Gpr87, Gal, Gabrg1, Rftn1, Eno4, Pdik1l, Tm4sf20, Spint2, P2rx1, Rps21, Rxfp3, Ctss,
Gabrq, Cbx7, Hesx1, Spag16, Chst7, Mttp, Mc4r, Or9a2, Aco1, Hdac7, Pcdhac1, Wdr46, Gja1, LOC728392, Sfxn1, Cpne2, Idh2, Acadvl, Brs3, Rps7, Scarb2, Rbbp6, Frmpd2, ZNF483, Pak3,
C17ORF80, Esr1, Lpar5, Rnpc3, Tsn, Pnoc, Rcn1, Adcy6, Pgr, Nenf, Cav3, Fhl1, Dync2li1, Avp, Sgcg, Cacna2d2, Ly6h, Hook2, Gem, Donson, Mesd, Ascl1, Bace2, Orc5, Grb10,
Tmx1, Ppm1m, Marchf7, Sntb2, Pcyox1, Oxt, Lhx6, Cbx5, Zswim2, Dlk1, Arhgap36, Mzt1, Cadm1, Mzf1, Amy2b, Spink1, Golga5, Lca5, Grtp1, Tom1, Rgs16, Tmem183a, Parp8, Cd99l2, Ttll3,
Ttll8, Cnn2, Armc10, Zmym3, C5ORF42, Epx, Tmem176a, Tmem209, S100pbp, Gprasp1, Trib3, Arl10, Hap1, Usp11, Ece2, Htr4, Ankmy2, Ptdss2, Gtsf1l, Tm2d3, Ermap, Scg2, Bahcc1, Foxj1, Qpctl,
Tril

Down-regulated or lower (300):
Tcf19, Txnl4a, Ythdc2, Sytl1, Gas2, Ddhd2, Tent4a, Rcor1, Ntng2, Arsa, C14ORF169, Rpa3, Lpxn, Secisbp2, Tomm22, Slc41a1, Trak1, Hoxc5, Rbfa, Fam89a, Washc3, Eno1, Dsn1, Hexa, C2cd3,
Zbtb43, Drg2, Ifnb1, Nlrp6, Kmt5a, Psca, B3galnt2, Polr2j, Fcrl1, Coro1b, Clip1, Med20, Crat, Dapk3, Kctd15, Zfp592, Osbpl7, Morn5, Rraga, Nsrp1, Treml2, Fbxw5, Npas3, Eme1, Nox1,
Zbtb26, C1ql4, Hps3, Dbh, Snf8, Polr1b, Dnai1, Gtf2a1l, Tdrd9, Psrc1, Insr, C11ORF87, Cldn16, Adipor1, Larp6, C9ORF41, P2rx5, Tmem87a, Spata4, Zfp322a, Notch1, Ttll7, Tufm, Tapt1, Tusc1,
Plekho1, Zfp93, Phf21a, Ddx21, Sarm1, Taf7l, Ctr9, C17ORF64, Trim54, Ndufa3, Diras2, Trnau1ap, Ube2r2, Acox2, Mrpl16, Or51i1, Rit1, Tmem184c, Braf, Mtpap, Mon1a, Gtf2e1, C15ORF59, Polr3a, Apbb2,
Capn3, Tk1, Topbp1, Tmprss12, Cldn17, Ubap1, Abcb9, Bfsp2, Kif20a, Pirb, Sgf29, Ssna1, Nkain1, Slc37a2, Cpd, Cenpc1, Slc29a2, Aqp11, Ulk4, Ei24, Tbx19, Txnrd3, Ccdc43, Hps6, Msl1,
Soat1, Hoxd1, Dpp7, Them4, Il12rb1, Pank1, Coxfa4, Ceacam1, C19ORF40, Efr3a, Tnks2, C16ORF74, Scamp2, Ebag9, Pla2g2d, Luzp2, Upp2, Ccdc93, Eri2, Vsig1, Ube2g1, Rhoj, B9d1, Tmem220, Etv1,
C9ORF156, Snx7, Esf1, Tmem177, Cby2, Msh3, Rsl24d1, Ucp3, Sec23ip, Wdr70, Ddx46, Ncapd2, Cndp2, Coasy, Zfyve28, Wars2, Cimip2b, Rbp7, Ube2b, Ccdc102a, Edn3, Uba3, Kctd18, Mrpl55, Crisp1,
Slu7, Nup210l, Ints6l, Fbln5, Polr1c, Fibin, C8ORF82, Arhgef2, Stk39, Higd1c, Mrpl53, Ldhc, Dcp2, Tas1r2, Rims1, Adad1, Kcnj11, Parg, Lrg1, Fbxo48, Dok4, Cdc45, Nmrk2, Kcnk1, Mlycd,
Ckm, Map1lc3a, Treh, Nacc1, Bri3, Mfap4, Tut4, Olig3, C1qtnf12, Lypla2, ZNF275, Ppm1h, Tlx3, Mkrn2, Ttc9, Gpr4, pc, Dab2, Gpbar1, C5ORF22, Scnn1b, LOC101928761, KIAA0355, Necab3, Cxcr6,
Il12b, Arb2a, Dmgdh, Ankrd12, Atp5mc1, Micos10, Unc50, Prdm15, Klhdc7a, Dhx37, Trim17, Tfip11, Stat5a, Grap, Mbd1, Ncapd3, Ndufb6, Zik1, Trim38, Zfp704, Rabgef1, Gnb5, Zfc3h1, Mtch2, Adamts17,
Hycc2, Wdr89, Fbxl9, Scel, Ndufb3, Kif1c, Jsrp1, Babam2, Dtx2, Zfp526, Ttc21a, Stap1, Gcdh, Mtus1, Tmc5, Sord, Sftpd, Lipf, Rbm41, Fbxo41, Prss36, Sertad3, Ddx49, Med18, Skic3,
Ppp2r2d, Bud23, Il9r, Sec14l4, Inpp4a, Rxrb, Plaa, Ofd1, Nudt12, Npm2, ZNF707, Ddx51, Itgax, Ccni, Bcdin3d, Nup155, Cldn18, Zfp277, Tmem208, C6ORF47, Fgd4, Eppk1, Sp1, Ythdf1, Wnt10b
